phosphoglycerate kinase 1 deficiency
Homo sapiens, Rat Genome Database disease ontology annotations

A glucose metabolism disease characterized by impaired ability to break down glucose resulting in the variable presentation of hemolytic anemia, myopathy, and neurologic anomalies that has material basis in hemizygous or homozygous mutation in the PGK1 gene on chromosome Xq21.1.

Identifier: DOID:0111933
Synonyms: glycogenosis due to phosphoglycerate kinase 1 deficiency; glycogen storage disease due to phosphoglycerate kinase 1 deficiency; GSD due to phosphoglycerate kinase 1 deficiency; PGK1 deficiency; PGK deficiency; phosphoglycerate kinase 1 deficiency with levo-dopa-responsive parkinsonism
Parent terms: is a X-linked recessive disease; is a glucose metabolism disease
Evidence codes: EXP inferred from experiment; IAGP association of genotype and phenotype

Genes annotated directly (1):
- PGK1 (phosphoglycerate kinase 1): EXP from CTD; IAGP from ClinVar; IAGP from OMIM; 6 more
